DDX23 (Homo sapiens): relations recorded in MSigDB transcription factor motif sets

DDX23 has its expression controlled by ETS1; ETV4; PAX2; RUNX1; SPI1; TEAD1; YY1; ZBTB14.